GO term: termination of RNA polymerase II transcription, poly(A)-coupled
Species: Arabidopsis thaliana
Database: Gene Ontology annotations
Description: An RNA polymerase II transcription termination process in which cleavage and polyadenylylation of the mRNA 3' end are coupled to transcription termination.
Identifier: GO:0030846
Parent terms: is a termination of RNA polymerase II transcription
Aspect: biological process
Evidence codes: IBA biological aspect of ancestor

Genes annotated directly: involved in, IBA (4):
AT1G66500 PCFS4 AT5G43620 AT2G36480
